# ROS1

Organism: Homo sapiens
Source: Harmonizome dataset Pathway Commons Protein-Protein Interactions
Set type: interacting protein
Association: protein-protein associations from low-throughput or high-throughput protein-protein interaction data
Measurement: association by data aggregation

ROS proto-oncogene 1 , receptor tyrosine kinase. This proto-oncogene, highly-expressed in a variety of tumor cell lines, belongs to the sevenless subfamily of tyrosine kinase insulin receptor genes. The protein encoded by this gene is a type I integral membrane protein with tyrosine kinase activity. The protein may function as a growth or differentiation factor receptor. [provided by RefSeq, Jul 2008] (NCBI Entrez Gene Database, 6098)

Genes (9):
- ABL1 (ABL proto-oncogene 1, non-receptor tyrosine kinase)
- PTPN11 (protein tyrosine phosphatase non-receptor type 11)
- PKM (pyruvate kinase M1/2)
- VAV3 (vav guanine nucleotide exchange factor 3)
- PTPN1 (protein tyrosine phosphatase non-receptor type 1)
- ADGRL1 (adhesion G protein-coupled receptor L1)
- IKBKG (inhibitor of nuclear factor kappa B kinase regulatory subunit gamma)
- EGFR (epidermal growth factor receptor)
- PTPN6 (protein tyrosine phosphatase non-receptor type 6)

Link: http://www.ncbi.nlm.nih.gov/gene/6098
